Organism: Homo sapiens
Source: miEAA, NPInter mature

microRNAs (1):
hsa-miR-7-2-3p

microRNA set: PRDM8
